Organism: Xenopus laevis
Source: Gene Ontology annotations
Aspect: biological process
Evidence codes: IMP mutant phenotype

Genes annotated directly (1):
- fgf8.L (fibroblast growth factor 8 L homeolog): acts upstream of or within, IMP PMID:18386826

GO term: paraxial mesoderm formation
The process that gives rise to the paraxial mesoderm. This process pertains to the initial formation of the structure from unspecified parts.
Identifier: GO:0048341
Parent terms: is a mesoderm formation; part of paraxial mesoderm morphogenesis
